Organism: Homo sapiens
Source: Harmonizome dataset HPO Gene-Disease Associations
Set type: phenotype
Association: gene-phenotype associations by mapping disease genes to disease phenotypes
Measurement: association by data aggregation

Genes (21):
- ASXL1 (ASXL transcriptional regulator 1)
- ATR (ATR checkpoint kinase)
- B3GALT6 (beta-1,3-galactosyltransferase 6)
- CD96 (CD96 molecule)
- CHRNG (cholinergic receptor nicotinic gamma subunit)
- COL27A1 (collagen type XXVII alpha 1 chain)
- CREBBP (CREB binding lysine acetyltransferase)
- ERCC1 (ERCC excision repair 1, endonuclease non-catalytic subunit)
- FLNA (filamin A)
- GPC6 (glypican 6)
- GSC (goosecoid homeobox)
- IFITM5 (interferon induced transmembrane protein 5)
- KIF22 (kinesin family member 22)
- LMX1B (LIM homeobox transcription factor 1 beta)
- NIPBL (NIPBL cohesin loading factor)
- NOG (noggin)
- NOTCH2 (notch receptor 2)
- PRKAR1A (protein kinase cAMP-dependent type I regulatory subunit alpha)
- SCARF2 (scavenger receptor class F member 2)
- SKI (SKI proto-oncogene)
- TBX15 (T-box transcription factor 15)

Gene set: abnormality of the radial head
Link: http://compbio.charite.de/hpoweb/showterm?id=HP:0003995
